Organism: Schizosaccharomyces pombe
Source: PomBase single-locus phenotype annotations

Genes whose perturbation gives this phenotype (1):
- crm1 (karyopherin/importin beta family nuclear export signal receptor Crm1): crm1+ (wild_type, Overexpression, microscopy) PMID:9368044

Phenotype: inviable elongated cell with fragmented nucleus and increased septum thickness
A cell phenotype in which a cell is elongated, has a nucleus that is broken into multiple small fragments, forms a septum that is thicker than normal, and is inviable.
Identifier: FYPO:0002076
Synonyms: elongated inviable cell with fragmented nuclear material and increased septum thickness; elongated inviable cell with fragmented nuclei and increased septum thickness; elongated inviable cell with fragmented nucleus and increased septum thickness; elongated inviable cell with fragmented nucleus and increased septum thickness during vegetative growth; lethal; elongated cell with fragmented nucleus and increased septum thickness; long inviable cell with fragmented nucleus and increased septum thickness
Parent terms: is a increased septum thickness; is a inviable elongated vegetative cell with abnormal septum; is a inviable elongated vegetative cell with fragmented nucleus
